Organism: Macaca mulatta
Source: Gene Ontology annotations
Aspect: biological process
Evidence codes: IEA electronic annotation

Genes annotated directly (2):
- ALOX12B (arachidonate 12-lipoxygenase, 12R type): involved in, IEA
- P2RY2 (purinergic receptor P2Y2): involved in, IEA

GO term: positive regulation of mucus secretion
Any process that activates or increases the frequency, rate or extent of the regulated release of mucus from a cell or a tissue.
Identifier: GO:0070257
Synonyms: positive regulation of mucus production
Parent terms: is a positive regulation of secretion; is a positive regulation of multicellular organismal process; is a regulation of mucus secretion
Regulates: positively regulates mucus secretion
